# positive regulation of inflammatory response (GO:0050729)

Organism: Homo sapiens
Source: miEAA, GO Annotations indirect mature

microRNAs (907):
hsa-let-7a-2-3p, hsa-let-7a-3p, hsa-let-7a-5p, hsa-let-7b-5p, hsa-let-7c-3p, hsa-let-7c-5p, hsa-let-7d-3p, hsa-let-7d-5p, hsa-let-7e-5p, hsa-let-7g-3p, hsa-let-7i-5p, hsa-miR-1-3p, hsa-miR-1-5p, hsa-miR-100-3p, hsa-miR-100-5p, hsa-miR-101-3p, hsa-miR-101-5p, hsa-miR-103b, hsa-miR-105-5p, hsa-miR-106a-5p, hsa-miR-106b-5p, hsa-miR-107, hsa-miR-10a-5p, hsa-miR-10b-3p, hsa-miR-10b-5p,
hsa-miR-1184, hsa-miR-1185-5p, hsa-miR-1200, hsa-miR-1202, hsa-miR-1204, hsa-miR-1205, hsa-miR-1206, hsa-miR-1207-3p, hsa-miR-1207-5p, hsa-miR-1224-5p, hsa-miR-1225-3p, hsa-miR-1226-3p, hsa-miR-1228-3p, hsa-miR-1229-3p, hsa-miR-1229-5p, hsa-miR-1233-3p, hsa-miR-1233-5p, hsa-miR-1234-3p, hsa-miR-1236-3p, hsa-miR-1237-5p, hsa-miR-1238-3p, hsa-miR-1238-5p, hsa-miR-124-3p, hsa-miR-1251-3p, hsa-miR-1256,
hsa-miR-125a-5p, hsa-miR-125b-5p, hsa-miR-126-3p, hsa-miR-1260b, hsa-miR-1265, hsa-miR-1266-5p, hsa-miR-127-5p, hsa-miR-1271-3p, hsa-miR-1273h-5p, hsa-miR-1276, hsa-miR-1277-5p, hsa-miR-1281, hsa-miR-1285-5p, hsa-miR-1287-5p, hsa-miR-129-1-3p, hsa-miR-129-2-3p, hsa-miR-129-5p, hsa-miR-1291, hsa-miR-1292-3p, hsa-miR-1293, hsa-miR-1295b-3p, hsa-miR-1298-5p, hsa-miR-1304-5p, hsa-miR-130a-3p, hsa-miR-132-5p,
hsa-miR-1323, hsa-miR-1324, hsa-miR-134-5p, hsa-miR-1343-5p, hsa-miR-135a-5p, hsa-miR-135b-5p, hsa-miR-137-3p, hsa-miR-138-5p, hsa-miR-140-5p, hsa-miR-142-5p, hsa-miR-143-3p, hsa-miR-144-3p, hsa-miR-145-5p, hsa-miR-1468-3p, hsa-miR-146a-5p, hsa-miR-146b-5p, hsa-miR-148a-3p, hsa-miR-148b-3p, hsa-miR-149-3p, hsa-miR-149-5p, hsa-miR-150-5p, hsa-miR-153-3p, hsa-miR-154-3p, hsa-miR-154-5p, hsa-miR-155-5p,
hsa-miR-15a-3p, hsa-miR-15a-5p, hsa-miR-15b-5p, hsa-miR-16-5p, hsa-miR-17-3p, hsa-miR-17-5p, hsa-miR-181a-5p, hsa-miR-181b-2-3p, hsa-miR-181b-5p, hsa-miR-181c-5p, hsa-miR-181d-5p, hsa-miR-182-5p, hsa-miR-1825, hsa-miR-1827, hsa-miR-183-3p, hsa-miR-183-5p, hsa-miR-185-3p, hsa-miR-186-3p, hsa-miR-186-5p, hsa-miR-187-3p, hsa-miR-18a-5p, hsa-miR-18b-5p, hsa-miR-190a-3p, hsa-miR-1910-3p, hsa-miR-1915-3p,
hsa-miR-192-5p, hsa-miR-193a-3p, hsa-miR-193a-5p, hsa-miR-193b-3p, hsa-miR-193b-5p, hsa-miR-194-5p, hsa-miR-195-5p, hsa-miR-196a-5p, hsa-miR-197-3p, hsa-miR-197-5p, hsa-miR-1976, hsa-miR-199a-5p, hsa-miR-199b-5p, hsa-miR-19a-3p, hsa-miR-19a-5p, hsa-miR-19b-1-5p, hsa-miR-19b-2-5p, hsa-miR-19b-3p, hsa-miR-200a-3p, hsa-miR-200b-3p, hsa-miR-200c-3p, hsa-miR-202-3p, hsa-miR-202-5p, hsa-miR-203a-3p, hsa-miR-204-5p,
hsa-miR-205-3p, hsa-miR-208a-3p, hsa-miR-20a-5p, hsa-miR-20b-5p, hsa-miR-21-3p, hsa-miR-21-5p, hsa-miR-211-3p, hsa-miR-211-5p, hsa-miR-2110, hsa-miR-2113, hsa-miR-2114-3p, hsa-miR-212-5p, hsa-miR-214-5p, hsa-miR-215-5p, hsa-miR-216a-5p, hsa-miR-218-5p, hsa-miR-219a-2-3p, hsa-miR-22-3p, hsa-miR-221-3p, hsa-miR-222-3p, hsa-miR-223-3p, hsa-miR-224-3p, hsa-miR-224-5p, hsa-miR-2276-3p, hsa-miR-2276-5p,
hsa-miR-2355-3p, hsa-miR-2355-5p, hsa-miR-23a-5p, hsa-miR-23b-3p, hsa-miR-24-3p, hsa-miR-2467-3p, hsa-miR-2467-5p, hsa-miR-25-3p, hsa-miR-25-5p, hsa-miR-2681-3p, hsa-miR-26a-5p, hsa-miR-26b-5p, hsa-miR-27a-3p, hsa-miR-27a-5p, hsa-miR-27b-3p, hsa-miR-297, hsa-miR-298, hsa-miR-299-3p, hsa-miR-299-5p, hsa-miR-29a-3p, hsa-miR-29b-3p, hsa-miR-301a-3p, hsa-miR-302a-3p, hsa-miR-302b-3p, hsa-miR-302b-5p,
hsa-miR-302c-3p, hsa-miR-302d-3p, hsa-miR-302d-5p, hsa-miR-302e, hsa-miR-30a-5p, hsa-miR-30b-3p, hsa-miR-30b-5p, hsa-miR-30c-2-3p, hsa-miR-30c-5p, hsa-miR-30d-5p, hsa-miR-30e-3p, hsa-miR-30e-5p, hsa-miR-31-5p, hsa-miR-3118, hsa-miR-3120-3p, hsa-miR-3120-5p, hsa-miR-3125, hsa-miR-3126-3p, hsa-miR-3126-5p, hsa-miR-3127-3p, hsa-miR-3130-3p, hsa-miR-3132, hsa-miR-3134, hsa-miR-3135b, hsa-miR-3136-5p,
hsa-miR-3145-5p, hsa-miR-3150a-3p, hsa-miR-3150b-3p, hsa-miR-3151-5p, hsa-miR-3152-5p, hsa-miR-3158-5p, hsa-miR-3159, hsa-miR-3160-3p, hsa-miR-3161, hsa-miR-3163, hsa-miR-3166, hsa-miR-3175, hsa-miR-3176, hsa-miR-3178, hsa-miR-3180, hsa-miR-3180-3p, hsa-miR-3180-5p, hsa-miR-3182, hsa-miR-3183, hsa-miR-3185, hsa-miR-3187-3p, hsa-miR-3188, hsa-miR-3190-5p, hsa-miR-3196, hsa-miR-3199,
hsa-miR-32-5p, hsa-miR-320a-3p, hsa-miR-320b, hsa-miR-320c, hsa-miR-320d, hsa-miR-323a-3p, hsa-miR-324-3p, hsa-miR-324-5p, hsa-miR-328-3p, hsa-miR-329-3p, hsa-miR-329-5p, hsa-miR-330-3p, hsa-miR-335-3p, hsa-miR-335-5p, hsa-miR-337-3p, hsa-miR-338-3p, hsa-miR-339-5p, hsa-miR-33a-3p, hsa-miR-340-3p, hsa-miR-340-5p, hsa-miR-342-3p, hsa-miR-345-5p, hsa-miR-346, hsa-miR-34a-5p, hsa-miR-34b-3p,
hsa-miR-34c-5p, hsa-miR-3529-3p, hsa-miR-3605-5p, hsa-miR-3606-5p, hsa-miR-361-3p, hsa-miR-3612, hsa-miR-3613-3p, hsa-miR-3614-3p, hsa-miR-3619-3p, hsa-miR-362-3p, hsa-miR-3620-3p, hsa-miR-363-3p, hsa-miR-363-5p, hsa-miR-3646, hsa-miR-3652, hsa-miR-3658, hsa-miR-365a-3p, hsa-miR-365a-5p, hsa-miR-365b-3p, hsa-miR-365b-5p, hsa-miR-3660, hsa-miR-3662, hsa-miR-3664-3p, hsa-miR-3665, hsa-miR-3667-3p,
hsa-miR-367-3p, hsa-miR-3671, hsa-miR-3672, hsa-miR-3674, hsa-miR-3679-5p, hsa-miR-3680-3p, hsa-miR-3685, hsa-miR-3688-3p, hsa-miR-3689a-3p, hsa-miR-3689b-3p, hsa-miR-3689c, hsa-miR-3691-5p, hsa-miR-3714, hsa-miR-372-3p, hsa-miR-373-3p, hsa-miR-374a-5p, hsa-miR-375-3p, hsa-miR-377-3p, hsa-miR-377-5p, hsa-miR-379-3p, hsa-miR-380-3p, hsa-miR-381-3p, hsa-miR-384, hsa-miR-3908, hsa-miR-3912-5p,
hsa-miR-3915, hsa-miR-3916, hsa-miR-3922-3p, hsa-miR-3922-5p, hsa-miR-3924, hsa-miR-3926, hsa-miR-3927-3p, hsa-miR-3928-5p, hsa-miR-3934-5p, hsa-miR-3941, hsa-miR-3943, hsa-miR-3960, hsa-miR-3972, hsa-miR-3973, hsa-miR-3975, hsa-miR-3977, hsa-miR-3978, hsa-miR-409-3p, hsa-miR-410-3p, hsa-miR-411-3p, hsa-miR-412-3p, hsa-miR-423-3p, hsa-miR-424-3p, hsa-miR-424-5p, hsa-miR-4252,
hsa-miR-4253, hsa-miR-4256, hsa-miR-4258, hsa-miR-4262, hsa-miR-4270, hsa-miR-4271, hsa-miR-4278, hsa-miR-4279, hsa-miR-4282, hsa-miR-4283, hsa-miR-4284, hsa-miR-4288, hsa-miR-4291, hsa-miR-4292, hsa-miR-4293, hsa-miR-4300, hsa-miR-4303, hsa-miR-4307, hsa-miR-4308, hsa-miR-431-5p, hsa-miR-4311, hsa-miR-4323, hsa-miR-4324, hsa-miR-4328, hsa-miR-4329,
hsa-miR-433-3p, hsa-miR-4421, hsa-miR-4424, hsa-miR-4426, hsa-miR-4427, hsa-miR-4429, hsa-miR-4430, hsa-miR-4433a-3p, hsa-miR-4434, hsa-miR-4435, hsa-miR-4436b-5p, hsa-miR-4438, hsa-miR-4439, hsa-miR-4441, hsa-miR-4447, hsa-miR-4451, hsa-miR-4452, hsa-miR-4455, hsa-miR-4456, hsa-miR-4464, hsa-miR-4467, hsa-miR-4468, hsa-miR-4469, hsa-miR-4472, hsa-miR-4475,
hsa-miR-4476, hsa-miR-4480, hsa-miR-4481, hsa-miR-4483, hsa-miR-4484, hsa-miR-4485-5p, hsa-miR-4487, hsa-miR-4488, hsa-miR-4489, hsa-miR-4492, hsa-miR-4495, hsa-miR-4498, hsa-miR-449b-5p, hsa-miR-4501, hsa-miR-4505, hsa-miR-450b-5p, hsa-miR-4513, hsa-miR-4514, hsa-miR-4516, hsa-miR-4518, hsa-miR-4519, hsa-miR-452-3p, hsa-miR-452-5p, hsa-miR-4523, hsa-miR-4524a-3p,
hsa-miR-4524b-3p, hsa-miR-4525, hsa-miR-4526, hsa-miR-4530, hsa-miR-4531, hsa-miR-4534, hsa-miR-4539, hsa-miR-455-3p, hsa-miR-4633-3p, hsa-miR-4633-5p, hsa-miR-4634, hsa-miR-4635, hsa-miR-4638-5p, hsa-miR-4643, hsa-miR-4645-5p, hsa-miR-4646-3p, hsa-miR-4647, hsa-miR-4651, hsa-miR-4659a-3p, hsa-miR-4659b-3p, hsa-miR-4662b, hsa-miR-4666b, hsa-miR-4667-5p, hsa-miR-4668-5p, hsa-miR-4673,
hsa-miR-4679, hsa-miR-4680-3p, hsa-miR-4680-5p, hsa-miR-4682, hsa-miR-4684-3p, hsa-miR-4689, hsa-miR-4690-3p, hsa-miR-4692, hsa-miR-4694-3p, hsa-miR-4695-3p, hsa-miR-4697-5p, hsa-miR-4698, hsa-miR-4700-5p, hsa-miR-4701-5p, hsa-miR-4704-3p, hsa-miR-4705, hsa-miR-4708-5p, hsa-miR-4709-3p, hsa-miR-4710, hsa-miR-4712-3p, hsa-miR-4713-5p, hsa-miR-4717-5p, hsa-miR-4720-3p, hsa-miR-4720-5p, hsa-miR-4722-3p,
hsa-miR-4722-5p, hsa-miR-4723-3p, hsa-miR-4725-3p, hsa-miR-4725-5p, hsa-miR-4728-5p, hsa-miR-4731-5p, hsa-miR-4732-5p, hsa-miR-4735-3p, hsa-miR-4738-3p, hsa-miR-4740-3p, hsa-miR-4742-3p, hsa-miR-4745-5p, hsa-miR-4747-5p, hsa-miR-4748, hsa-miR-4753-5p, hsa-miR-4755-5p, hsa-miR-4756-3p, hsa-miR-4761-3p, hsa-miR-4761-5p, hsa-miR-4762-3p, hsa-miR-4763-3p, hsa-miR-4763-5p, hsa-miR-4764-5p, hsa-miR-4768-3p, hsa-miR-4768-5p,
hsa-miR-4770, hsa-miR-4772-3p, hsa-miR-4773, hsa-miR-4775, hsa-miR-4776-3p, hsa-miR-4784, hsa-miR-4786-5p, hsa-miR-4789-3p, hsa-miR-4789-5p, hsa-miR-4793-3p, hsa-miR-4799-3p, hsa-miR-4804-3p, hsa-miR-484, hsa-miR-485-3p, hsa-miR-485-5p, hsa-miR-486-5p, hsa-miR-487b-3p, hsa-miR-490-5p, hsa-miR-491-5p, hsa-miR-493-3p, hsa-miR-495-3p, hsa-miR-495-5p, hsa-miR-497-5p, hsa-miR-498-5p, hsa-miR-499a-5p,
hsa-miR-5001-3p, hsa-miR-5001-5p, hsa-miR-5003-3p, hsa-miR-5003-5p, hsa-miR-5006-3p, hsa-miR-5006-5p, hsa-miR-5007-3p, hsa-miR-500a-5p, hsa-miR-5010-5p, hsa-miR-5011-3p, hsa-miR-5011-5p, hsa-miR-503-3p, hsa-miR-504-5p, hsa-miR-505-3p, hsa-miR-506-3p, hsa-miR-506-5p, hsa-miR-507, hsa-miR-5088-3p, hsa-miR-5089-5p, hsa-miR-509-3p, hsa-miR-5093, hsa-miR-5094, hsa-miR-512-3p, hsa-miR-512-5p, hsa-miR-513a-5p,
hsa-miR-513b-3p, hsa-miR-514a-3p, hsa-miR-514b-3p, hsa-miR-516a-3p, hsa-miR-517a-3p, hsa-miR-5187-3p, hsa-miR-5187-5p, hsa-miR-5189-3p, hsa-miR-518a-5p, hsa-miR-5190, hsa-miR-5195-3p, hsa-miR-5196-5p, hsa-miR-5197-3p, hsa-miR-519d-3p, hsa-miR-519d-5p, hsa-miR-520a-3p, hsa-miR-520b-3p, hsa-miR-520c-3p, hsa-miR-520d-3p, hsa-miR-520d-5p, hsa-miR-520e-3p, hsa-miR-520g-3p, hsa-miR-520h, hsa-miR-522-3p, hsa-miR-524-5p,
hsa-miR-526b-3p, hsa-miR-526b-5p, hsa-miR-527, hsa-miR-532-3p, hsa-miR-532-5p, hsa-miR-539-3p, hsa-miR-541-3p, hsa-miR-543, hsa-miR-544a, hsa-miR-544b, hsa-miR-545-5p, hsa-miR-548a-3p, hsa-miR-548a-5p, hsa-miR-548aa, hsa-miR-548ab, hsa-miR-548ad-3p, hsa-miR-548ad-5p, hsa-miR-548ae-3p, hsa-miR-548ae-5p, hsa-miR-548ah-3p, hsa-miR-548aj-3p, hsa-miR-548ak, hsa-miR-548am-3p, hsa-miR-548am-5p, hsa-miR-548ap-3p,
hsa-miR-548ap-5p, hsa-miR-548aq-3p, hsa-miR-548aq-5p, hsa-miR-548ar-3p, hsa-miR-548ar-5p, hsa-miR-548as-3p, hsa-miR-548as-5p, hsa-miR-548at-3p, hsa-miR-548au-5p, hsa-miR-548av-5p, hsa-miR-548aw, hsa-miR-548ay-3p, hsa-miR-548ay-5p, hsa-miR-548az-3p, hsa-miR-548b-5p, hsa-miR-548bb-5p, hsa-miR-548c-3p, hsa-miR-548c-5p, hsa-miR-548d-5p, hsa-miR-548e-3p, hsa-miR-548e-5p, hsa-miR-548f-3p, hsa-miR-548g-3p, hsa-miR-548h-5p, hsa-miR-548i,
hsa-miR-548j-3p, hsa-miR-548j-5p, hsa-miR-548k, hsa-miR-548l, hsa-miR-548m, hsa-miR-548o-3p, hsa-miR-548o-5p, hsa-miR-548s, hsa-miR-548t-3p, hsa-miR-548w, hsa-miR-548x-3p, hsa-miR-548y, hsa-miR-550a-3-5p, hsa-miR-550a-5p, hsa-miR-551b-5p, hsa-miR-552-3p, hsa-miR-557, hsa-miR-5571-5p, hsa-miR-5579-3p, hsa-miR-558, hsa-miR-5580-3p, hsa-miR-5581-3p, hsa-miR-5582-3p, hsa-miR-5584-5p, hsa-miR-5588-5p,
hsa-miR-5589-5p, hsa-miR-559, hsa-miR-5590-3p, hsa-miR-5591-5p, hsa-miR-561-5p, hsa-miR-562, hsa-miR-567, hsa-miR-5685, hsa-miR-5688, hsa-miR-5692a, hsa-miR-5696, hsa-miR-5697, hsa-miR-5699-3p, hsa-miR-5699-5p, hsa-miR-570-3p, hsa-miR-5700, hsa-miR-5701, hsa-miR-5703, hsa-miR-5704, hsa-miR-5708, hsa-miR-574-5p, hsa-miR-578, hsa-miR-5787, hsa-miR-579-3p, hsa-miR-581,
hsa-miR-582-3p, hsa-miR-583, hsa-miR-584-3p, hsa-miR-586, hsa-miR-587, hsa-miR-588, hsa-miR-590-3p, hsa-miR-590-5p, hsa-miR-603, hsa-miR-605-3p, hsa-miR-605-5p, hsa-miR-6072, hsa-miR-6073, hsa-miR-6077, hsa-miR-608, hsa-miR-6081, hsa-miR-6083, hsa-miR-6086, hsa-miR-6088, hsa-miR-6090, hsa-miR-6132, hsa-miR-6134, hsa-miR-615-3p, hsa-miR-6165, hsa-miR-618,
hsa-miR-619-5p, hsa-miR-623, hsa-miR-624-3p, hsa-miR-625-3p, hsa-miR-627-3p, hsa-miR-629-3p, hsa-miR-630, hsa-miR-632, hsa-miR-636, hsa-miR-642a-5p, hsa-miR-643, hsa-miR-646, hsa-miR-649, hsa-miR-6499-3p, hsa-miR-650, hsa-miR-6500-5p, hsa-miR-6502-3p, hsa-miR-6504-3p, hsa-miR-6505-3p, hsa-miR-6506-5p, hsa-miR-6507-5p, hsa-miR-6509-3p, hsa-miR-651-5p, hsa-miR-6510-5p, hsa-miR-6511a-3p,
hsa-miR-6511a-5p, hsa-miR-6511b-3p, hsa-miR-6512-3p, hsa-miR-6514-3p, hsa-miR-6515-3p, hsa-miR-6516-5p, hsa-miR-652-5p, hsa-miR-654-3p, hsa-miR-654-5p, hsa-miR-655-5p, hsa-miR-657, hsa-miR-658, hsa-miR-660-3p, hsa-miR-664b-3p, hsa-miR-665, hsa-miR-670-3p, hsa-miR-6719-3p, hsa-miR-6720-5p, hsa-miR-6726-5p, hsa-miR-6727-3p, hsa-miR-6730-3p, hsa-miR-6731-5p, hsa-miR-6732-3p, hsa-miR-6734-3p, hsa-miR-6738-3p,
hsa-miR-6742-5p, hsa-miR-6745, hsa-miR-6747-3p, hsa-miR-6748-5p, hsa-miR-6749-3p, hsa-miR-6754-3p, hsa-miR-6754-5p, hsa-miR-6756-3p, hsa-miR-6756-5p, hsa-miR-6757-5p, hsa-miR-6759-3p, hsa-miR-676-5p, hsa-miR-6763-5p, hsa-miR-6764-5p, hsa-miR-6765-5p, hsa-miR-6766-5p, hsa-miR-6768-5p, hsa-miR-6769a-3p, hsa-miR-6769a-5p, hsa-miR-6769b-3p, hsa-miR-6769b-5p, hsa-miR-6778-3p, hsa-miR-6778-5p, hsa-miR-6779-5p, hsa-miR-6780a-3p,
hsa-miR-6780a-5p, hsa-miR-6780b-5p, hsa-miR-6782-3p, hsa-miR-6782-5p, hsa-miR-6785-5p, hsa-miR-6787-3p, hsa-miR-6789-5p, hsa-miR-6791-3p, hsa-miR-6791-5p, hsa-miR-6792-5p, hsa-miR-6793-3p, hsa-miR-6795-5p, hsa-miR-6796-5p, hsa-miR-6798-5p, hsa-miR-6799-5p, hsa-miR-6804-5p, hsa-miR-6806-3p, hsa-miR-6807-5p, hsa-miR-6808-5p, hsa-miR-6811-3p, hsa-miR-6814-5p, hsa-miR-6816-5p, hsa-miR-6817-3p, hsa-miR-6823-3p, hsa-miR-6824-5p,
hsa-miR-6825-5p, hsa-miR-6826-3p, hsa-miR-6827-5p, hsa-miR-6829-3p, hsa-miR-6831-5p, hsa-miR-6832-3p, hsa-miR-6832-5p, hsa-miR-6833-3p, hsa-miR-6836-3p, hsa-miR-6836-5p, hsa-miR-6837-3p, hsa-miR-6838-5p, hsa-miR-6846-5p, hsa-miR-6848-5p, hsa-miR-6849-3p, hsa-miR-6853-3p, hsa-miR-6855-3p, hsa-miR-6857-3p, hsa-miR-6858-5p, hsa-miR-6859-5p, hsa-miR-6862-5p, hsa-miR-6864-3p, hsa-miR-6865-3p, hsa-miR-6867-3p, hsa-miR-6867-5p,
hsa-miR-6869-5p, hsa-miR-6871-5p, hsa-miR-6873-3p, hsa-miR-6873-5p, hsa-miR-6875-3p, hsa-miR-6875-5p, hsa-miR-6876-5p, hsa-miR-6880-5p, hsa-miR-6881-3p, hsa-miR-6882-5p, hsa-miR-6883-5p, hsa-miR-6884-3p, hsa-miR-6884-5p, hsa-miR-6887-5p, hsa-miR-6891-3p, hsa-miR-6892-3p, hsa-miR-6893-5p, hsa-miR-6894-5p, hsa-miR-7-1-3p, hsa-miR-7-2-3p, hsa-miR-7-5p, hsa-miR-7106-5p, hsa-miR-7107-5p, hsa-miR-7108-3p, hsa-miR-7110-3p,
hsa-miR-7111-3p, hsa-miR-7151-3p, hsa-miR-7152-3p, hsa-miR-7154-3p, hsa-miR-7154-5p, hsa-miR-7160-5p, hsa-miR-7162-3p, hsa-miR-744-3p, hsa-miR-744-5p, hsa-miR-758-3p, hsa-miR-760, hsa-miR-762, hsa-miR-765, hsa-miR-766-5p, hsa-miR-767-5p, hsa-miR-7702, hsa-miR-7845-5p, hsa-miR-7852-3p, hsa-miR-7854-3p, hsa-miR-7855-5p, hsa-miR-7856-5p, hsa-miR-8052, hsa-miR-8054, hsa-miR-8064, hsa-miR-8072,
hsa-miR-8077, hsa-miR-8082, hsa-miR-8085, hsa-miR-8087, hsa-miR-8089, hsa-miR-8485, hsa-miR-873-3p, hsa-miR-877-3p, hsa-miR-885-5p, hsa-miR-887-3p, hsa-miR-888-3p, hsa-miR-891a-5p, hsa-miR-891b, hsa-miR-892b, hsa-miR-9-3p, hsa-miR-9-5p, hsa-miR-920, hsa-miR-922, hsa-miR-92a-2-5p, hsa-miR-92a-3p, hsa-miR-92b-3p, hsa-miR-92b-5p, hsa-miR-93-3p, hsa-miR-93-5p, hsa-miR-938,
hsa-miR-939-5p, hsa-miR-940, hsa-miR-942-5p, hsa-miR-944, hsa-miR-9500, hsa-miR-98-5p, hsa-miR-99a-5p
